Compound: SODIUM CHLORATE
Species: Homo sapiens
Database: DSigDB
Evidence: PubChem bioassay activity

Targets (2):
- GNAI1 (G protein subunit alpha i1)
- RGS12 (regulator of G protein signaling 12)
